Organism: Homo sapiens
Source: miEAA, miRTarBase mature

microRNAs (2):
hsa-miR-615-3p, hsa-miR-92a-3p

microRNA set: TPRN
